# DNA replication origin binding (GO:0003688)

Organism: Drosophila melanogaster
Source: FlyEnrichr library GO Molecular Function 2018
Set type: genes annotated to a Gene Ontology molecular function

Genes (10):
Cdc45, Cdc6, Mcm10, Orc1, Orc2, Orc3, Orc4, Orc5, Orc6, PolA1
